# formaldehyde biosynthetic process

Organism: Rattus norvegicus
Source: Gene Ontology annotations
Aspect: biological process
Evidence codes: ISO sequence orthology

The chemical reactions and pathways resulting in the formation of formaldehyde (methanal, H2C=O), the simplest aldehyde.

Genes annotated directly (1):
- Kdm3a (lysine demethylase 3A): involved in, ISO

Identifier: GO:0046293
Synonyms: formaldehyde anabolism; formaldehyde biosynthesis; formaldehyde formation; formaldehyde synthesis; methanal biosynthesis; methanal biosynthetic process
Parent terms: is a small molecule biosynthetic process; is a aldehyde biosynthetic process; is a formaldehyde metabolic process
